Moyamoya disease
Homo sapiens, Enrichr library Rare Diseases GeneRIF ARCHS4 Predictions

Set type: genes associated with a disease
Resource: https://www.ncbi.nlm.nih.gov/gene/about-generif

Genes (200):
ABCC1, ABCD1, ACTN1, ADAMTS2, ADGRA2, AHNAK, ANAPC2, ANXA11, ANXA6, ARAP1, ARHGAP31, ARHGEF11, ARHGEF2, ATP2B4, BCL3, C1R, CAPNS1, CAPZB, CAVIN1, CD151, CD248, CD68, CD81, CEBPB, CHMP4B,
CHPF2, CIC, CLCN7, COL12A1, COL16A1, COL5A1, COL6A1, COL6A2, COL6A3, CTDSP1, CTSZ, DAB2, DDR2, DNASE1L1, DNM2, DRAM1, ECE1, EFEMP2, EHBP1L1, EHD1, EHD2, ELF4, EMILIN1, EMILIN2, EML3,
ENG, EPAS1, EVC, FAM20C, FBLN2, FBN1, FBRS, FCGRT, FLII, FLNA, FMNL3, FOSL2, FSTL1, FURIN, GAA, GAK, GAS6, GNAI2, GNS, GRINA, GRN, H6PD, HDAC7, HEG1, HELZ2,
IGF2R, IL13RA1, INF2, INPPL1, ISY1-RAB43, ITGB1, JCAD, KANK2, LAMB2, LAMC1, LAMP1, LASP1, LGALS1, LMNA, LOXL2, LRP1, LRP10, LTBP2, MAN2B1, MAN2B2, MAP3K3, MAPKAPK2, METRNL, MGAT1, MINK1,
MMP14, MOB3C, MRC2, MSN, MVP, MXRA8, MYH9, MYL9, MYO1C, MYO9B, MYOF, NAGLU, NCOR2, NDST1, NIBAN2, NID1, NOTCH2, NUCB1, OGFR, PACS1, PALM2AKAP2, PCOLCE, PDCD1LG2, PDGFRB, PFKFB3,
PICALM, PLEKHM2, PLEKHO2, PLXNB2, PLXND1, PML, PNPLA6, PPARD, PPP1R12C, PPP1R18, PPP1R9B, PSAP, PXDC1, PXN, RAB35, RAB5C, RAPGEF1, RCN3, RRAS, SBNO2, SDF4, SEC61A1, SELENON, SEPTIN9, SH3BP5L,
SH3PXD2A, SIRPA, SKI, SLC12A4, SLC15A3, SLC16A3, SLC38A10, SLC39A13, SNX9, SORBS3, SPSB1, STAT6, SUN2, SUPT6H, SZRD1, TAGLN, TAOK2, TBC1D2B, TCIRG1, TEP1, TFE3, TGFB1, TGFBR2, TGOLN2, TIMP2,
TLN1, TMBIM1, TMEM127, TNFRSF1A, TNIP1, TNS1, TNS3, TOM1, TPCN1, TPM4, TPP1, TRAM2, TRIM25, TSPAN4, UPF1, VASN, VASP, WDR1, WDR81, WDTC1, ZDHHC5, ZNF710, ZNF865, ZSWIM8, ZYX
